PD234682
Homo sapiens, Probes & Drugs

Targets (9):
- BLK (BLK proto-oncogene, Src family tyrosine kinase): biochemical pActivity 9.3
- ITK (IL2 inducible T cell kinase): biochemical pActivity 6.96
- EGFR (epidermal growth factor receptor): biochemical pActivity 6.01
- ERBB4 (erb-b2 receptor tyrosine kinase 4): biochemical pActivity 7.39
- TEC (tec protein tyrosine kinase): biochemical pActivity 9.3
- BMX (BMX non-receptor tyrosine kinase): biochemical pActivity 9.22
- BTK (Bruton tyrosine kinase): covalent; biochemical pActivity 8.84; cellular pActivity 8.17
- TXK (TXK tyrosine kinase): biochemical pActivity 8.92
- ERBB2 (erb-b2 receptor tyrosine kinase 2): biochemical pActivity 5.36
